# CCS

Organism: Homo sapiens
Source: Harmonizome dataset Pathway Commons Protein-Protein Interactions
Set type: interacting protein
Association: protein-protein associations from low-throughput or high-throughput protein-protein interaction data
Measurement: association by data aggregation

copper chaperone for superoxide dismutase. Copper chaperone for superoxide dismutase specifically delivers Cu to copper/zinc superoxide dismutase and may activate copper/zinc superoxide dismutase through direct insertion of the Cu cofactor. [provided by RefSeq, Jul 2008] (NCBI Entrez Gene Database, 9973)

Genes (7):
- UBC (ubiquitin C)
- YWHAG (tyrosine 3-monooxygenase/tryptophan 5-monooxygenase activation protein gamma)
- XIAP (X-linked inhibitor of apoptosis)
- APBA1 (amyloid beta precursor protein binding family A member 1)
- SLC31A1 (solute carrier family 31 member 1)
- NRF1 (nuclear respiratory factor 1)
- SOD1 (superoxide dismutase 1)

Link: http://www.ncbi.nlm.nih.gov/gene/9973
